Organism: Drosophila melanogaster
Source: Gene Ontology annotations
Aspect: molecular function
Evidence codes: IBA biological aspect of ancestor; IEA electronic annotation

Genes annotated directly (1):
- botv (brother of tout-velu): enables, IEA; IBA

Genes annotated directly: enables, IEA (34):
Alg11, Alg12, Alg2, Alg9, beta4GalNAcTA, beta4GalNAcTB, beta4GalT7, C1GalTA, CG15914, CG18558, CG2975, CG2983, CG3119, CG34056, CG34057, CG34452, CG8708, CG9109, Eogt, fng, FucTB, GlcT, Gyg, oxt, PIG-A,
PIG-B, PIG-Z, shams, SiaT, sotv, sxc, tgy, Tnks, ttv

Genes annotated directly: enables, IBA; IEA (4):
CG3655, CG12910, CG12715, CG11384

Genes annotated directly: enables, IBA (9):
CG11357, CG30036, CG30037, CG3038, CG8668, CG8673, CG9395, GalT1, Mgat3

Shown not to apply (1):
- CG11127 (uncharacterized protein): enables, IBA

Further genes annotated to more specific terms (127):
- O-fut1 (O-fucosyltransferase 1)
- Mgat4a (alpha-1,3-mannosyl-glycoprotein 4-beta-N-acetylglucosaminyltransferase a)
- Ugt317A1 (UDP-glycosyltransferase family 317 member A1)
- CG15483 (uncharacterized protein)
- Ugt36F1 (UDP-glycosyltransferase family 36 member F1)
- Ugt302E1 (UDP-glycosyltransferase family 302 member E1)
- Pgant4 (Polypeptide N-Acetylgalactosaminyltransferase 4)
- Pgant2 (Polypeptide N-Acetylgalactosaminyltransferase 2)
- Prat2 (Phosphoribosylamidotransferase 2)
- Dpm1 (Dolichyl-phosphate mannosyltransferase subunit 1)
- Mgat1 (Mannosyl (alpha-1,3-)-glycoprotein beta-1,2-N-acetylglucosaminyltransferase)
- Ugt35E1 (UDP-glycosyltransferase family 35 member E1)
- Ugt36A1 (UDP-glycosyltransferase family 36 member A1)
- CG10000 (uncharacterized protein)
- tw (twisted)
- Ugt49B1 (UDP-glycosyltransferase family 49 member B1)
- Ugt301D1 (UDP-glycosyltransferase family 301 member D1)
- alpha4GT2 (alpha1,4-galactosyltransferase 2)
- Ugt36E1 (UDP-glycosyltransferase family 36 member E1)
- Ugt36D1 (UDP-glycosyltransferase family 36 member D1)
- CG3253 (uncharacterized protein)
- Ugt35C1 (UDP-glycosyltransferase family 35 member C1)
- Ugt303B1 (UDP-glycosyltransferase family 303 member B1)
- Ugt303B3 (UDP-glycosyltransferase family 303 member B3)
- CG31915 (uncharacterized protein)
- Tmtc2 (Transmembrane O-mannosyltransferase targeting cadherins 2)
- CG3434 (uncharacterized protein)
- FucTA (alpha1,3-fucosyltransferase A)
- Ugt37C2 (UDP-glycosyltransferase family 37 member C2)
- PIG-V (Phosphatidylinositol glycan anchor biosynthesis class V)
- Mgat4b (alpha-1,3-mannosyl-glycoprotein 4-beta-N-acetylglucosaminyltransferase b)
- Alg1 (ALG1, chitobiosyldiphosphodolichol beta-mannosyltransferase)
- Plod (procollagen lysyl hydroxylase)
- CG9752 (uncharacterized protein)
- Ugt50B3 (UDP-glycosyltransferase family 50 member B3)
- O-fut2 (O-fucosyltransferase 2)
- Glys (Glycogen synthase)
- Mtap (Methylthioadenosine phosphorylase)
- Aprt (Adenine phosphoribosyltransferase)
- Ugt304A1 (UDP-glycosyltransferase family 304 member A1)
- CG17224 (uncharacterized protein)
- Tmtc1 (Transmembrane O-mannosyltransferase targeting cadherins 1)
- Amyrel (Amylase related)
- kkv (krotzkopf verkehrt)
- CG6330 (uncharacterized protein)
- Ugt37D1 (UDP-glycosyltransferase family 37 member D1)
- Pgant6 (Polypeptide N-Acetylgalactosaminyltransferase 6)
- Ugt316A1 (UDP-glycosyltransferase family 316 member A1)
- Stt3B (Catalytic subunit 3B of the oligosaccharyltransferase complex)
- CG3788 (uncharacterized protein)
- Pgant9 (Polypeptide N-Acetylgalactosaminyltransferase 9)
- Csgalnact (Chondroitin sulfate N-acetylgalactosaminyltransferase)
- Alg3 (ALG3, alpha-1,3- mannosyltransferase)
- FucT6 (alpha1,6-fucosyltransferase)
- Gba1b (Glucocerebrosidase 1b)
- Pgant8 (Polypeptide N-Acetylgalactosaminyltransferase 8)
- brn (brainiac)
- Xxylt (Xyloside xylosyltransferase)
- Pgant7 (Polypeptide N-Acetylgalactosaminyltransferase 7)
- FucTD (alpha1,3-fucosyltransferase D)
- Ugt305A1 (UDP-glycosyltransferase family 305 member A1)
- Uggt (UDP-glucose-glycoprotein glucosyltransferase)
- CG33090 (uncharacterized protein)
- beta3GalTII (beta-1,3-Galactosyltransferase II)
- rt (rotated abdomen)
- Mgat2 (Mannosyl (alpha-1,6-)-glycoprotein beta-1,2-N-acetylglucosaminyltransferase)
- Pgant35A (Polypeptide N-acetylgalactosaminyltransferase 35A)
- CG31139 (uncharacterized protein)
- Tps1 (Trehalose-6-phosphate synthase 1)
- GlcAT-P (Glucuronyltransferase P)
- Ugt303A1 (UDP-glycosyltransferase family 303 member A1)
- Ugt35D1 (UDP-glycosyltransferase family 35 member D1)
- Ugt49C1 (UDP-glycosyltransferase family 49 member C1)
- FucTC (alpha1,3-fucosyltransferase C)
- Tmtc3 (Transmembrane O-mannosyltransferase targeting cadherins 3)
- Ugt37B1 (UDP-glycosyltransferase family 37 member B1)
- CG9171 (uncharacterized protein)
- Pgant1 (Polypeptide N-Acetylgalactosaminyltransferase 1)
- r-l (rudimentary-like)
- Parp16 (Poly(ADP-ribose) polymerase 16)
- Chpf (Chondroitin polymerizing factor)
- Pgant5 (Polypeptide N-Acetylgalactosaminyltransferase 5)
- Ugt302C1 (UDP-glycosyltransferase family 302 member C1)
- AGBE (1,4-Alpha-Glucan Branching Enzyme)
- CG9485 (uncharacterized protein)
- Alg10 (ALG10 alpha-1,2-glucosyltransferase)
- CG16758 (uncharacterized protein)
- gny (garnysstan)
- Gba1a (Glucocerebrosidase 1a)
- Glyp (Glycogen phosphorylase)
- CG18128 (uncharacterized protein)
- alpha4GT1 (alpha1,4-galactosyltransferase 1)
- Chs2 (Chitin synthase 2)
- rumi (rumi)
- Tmtc4 (Transmembrane O-mannosyltransferase targeting cadherins 4)
- Ugt302K1 (UDP-glycosyltransferase family 302 member K1)
- Ugt49B2 (UDP-glycosyltransferase family 49 member B2)
- Ugt307A1 (UDP-glycosyltransferase family 307 member A1)
- egh (egghead)
- Ugt35B1 (UDP-glycosyltransferase family 35 member B1)
- Stt3A (Catalytic subunit 3A of the oligosaccharyltransferase complex)
- Tgt (tRNA-guanine transglycosylase)
- CG31776 (uncharacterized protein)
- Parp1 (Poly-(ADP-ribose) polymerase 1)
- Prat (Phosphoribosylamidotransferase)
- Ugt37A1 (UDP-glycosyltransferase family 37 member A1)
- Ugt37E1 (UDP-glycosyltransferase family 37 member E1)
- PIG-M (Phosphatidylinositol glycan anchor biosynthesis class M)
- wol (wollknaeuel)
- Ugt35E2 (UDP-glycosyltransferase family 35 member E2)
- CG11149 (uncharacterized protein)
- Chsy (Chondroitin sulfate synthase)
- kri (krishah)
- GlcAT-I (Glucuronyltransferase I)
- xit (xiantuan)
- Ugt37A3 (UDP-glycosyltransferase family 37 member A3)
- CG34451 (uncharacterized protein)
- Pgant3 (Polypeptide N-Acetylgalactosaminyltransferase 3)
- Sirt4 (Sirtuin 4)
- Ugt37A2 (UDP-glycosyltransferase family 37 member A2)
- GlcAT-S (Glucuronyltransferase S)
- Alg13 (Alg13 UDP-N-acetylglucosaminyltransferase subunit)
- CG6659 (uncharacterized protein)
- CG31115 (uncharacterized protein)
- Ugt37C1 (UDP-glycosyltransferase family 37 member C1)
- Ugt35A1 (UDP-glycosyltransferase family 35 member A1)
- Ugt303B2 (UDP-glycosyltransferase family 303 member B2)

GO term: glycosyltransferase activity
Catalysis of the transfer of a glycosyl group from one compound (donor) to another (acceptor).
Identifier: GO:0016757
Synonyms: transferase activity, transferring glycosyl groups; transglycosidase activity; transglycosylase activity
Parent terms: is a transferase activity
Child terms with annotated genes: UDP-glycosyltransferase activity (116); sialyltransferase activity (1); hexosyltransferase activity (132); pentosyltransferase activity (24)
